GO term: transitional two stage B cell differentiation
Species: Mus musculus
Database: Gene Ontology annotations
Description: The process in which immature B cells from the bone marrow acquire the specialized features of T2 stage B cells in the spleen. T2 stage B cells express CD23 but not CD21.
Identifier: GO:0002334
Synonyms: T2 stage B cell differentiation; transitional two stage B lymphocyte differentiation; transitional two stage B-cell differentiation; transitional two stage B-lymphocyte differentiation
Parent terms: is a transitional stage B cell differentiation
Aspect: biological process
Evidence codes: IMP mutant phenotype

Genes annotated directly (1):
- Traf3ip2 (TRAF3 interacting protein 2): involved in, IMP PMID:20543113
